Relations of Homo sapiens SGSM3 in curated interaction databases, through Pathway Commons

SGSM3 interacts with CD226 (BioGRID) [PMID 33961781]; CHRM3 (IntAct/BioGRID) [PMID 28298427]; DSCAM (IntAct) [PMID 35914814]; FMO3 (IntAct/BioGRID) [PMID 32296183]; GJA1 (HPRD) [PMID 15709751]; HLA-B (IntAct/BioGRID) [PMID 26186194, 28514442, 33961781]; KLF8 (BioGRID) [PMID 26496610]; LEMD2 (IntAct/BioGRID) [PMID 28514442, 33961781]; NF2 (BioGRID/HPRD) [PMID 15541357]; NPTN (BioGRID) [PMID 33961781]; NTRK1 (BioGRID) [PMID 17267689]; NXF1 (BioGRID) [PMID 22658674]; PDCD6IP (BioGRID) [PMID 12771190, 17174262]; RAB39B (BioGRID) [PMID 16923123]; RAB5A (BioGRID) [PMID 16923123]; RAB5B (BioGRID) [PMID 16923123]; RAB5C (BioGRID) [PMID 16923123, 26496610]; RPL35 (IntAct/BioGRID) [PMID 21900206]; SNCA (BioGRID) [PMID 26496610]; TACSTD2 (BioGRID) [PMID 33961781]; TRIM25 (BioGRID) [PMID 29117863].